Abnormal Nervous System Morphology MP:0003632
Mus musculus, Enrichr library MGI Mammalian Phenotype Level 4 2024

Set type: genes associated with a phenotype
Resource: http://www.informatics.jax.org/

Genes (83):
- Aire (autoimmune regulator)
- Atox1 (antioxidant 1 copper chaperone)
- Brca1 (breast cancer 1, early onset)
- Cacna1a (calcium channel, voltage-dependent, P/Q type, alpha 1A subunit)
- Canx (calnexin)
- Ccdc85c (coiled-coil domain containing 85C)
- Cd86 (CD86 antigen)
- Clcn3 (chloride channel, voltage-sensitive 3)
- Cln3 (CLN3 lysosomal/endosomal transmembrane protein, battenin)
- Cln6 (ceroid-lipofuscinosis, neuronal 6)
- Cln8 (CLN8 transmembrane ER and ERGIC protein)
- Cnot9 (CCR4-NOT transcription complex, subunit 9)
- Cnr1 (cannabinoid receptor 1)
- Crebbp (CREB binding protein)
- Cyp26a1 (cytochrome P450, family 26, subfamily a, polypeptide 1)
- Dab1 (disabled 1)
- Dagla (diacylglycerol lipase, alpha)
- Daglb (diacylglycerol lipase, beta)
- Dhh (desert hedgehog)
- Dlg2 (discs large MAGUK scaffold protein 2)
- Dst (dystonin)
- E2f5 (E2F transcription factor 5)
- Ednrb (endothelin receptor type B)
- Erbb3 (erb-b2 receptor tyrosine kinase 3)
- Fig4 (FIG4 phosphoinositide 5-phosphatase)
- Gan (giant axonal neuropathy)
- Gars1 (glycyl-tRNA synthetase 1)
- Gbx2 (gastrulation brain homeobox 2)
- Gfra1 (glial cell line derived neurotrophic factor family receptor alpha 1)
- Gjb1 (gap junction protein, beta 1)
- H13 (histocompatibility 13)
- Hgsnat (heparan-alpha-glucosaminide N-acetyltransferase)
- Hoxa2 (homeobox A2)
- Hoxb1 (homeobox B1)
- Hprt1 (hypoxanthine phosphoribosyltransferase 1)
- Hspg2 (perlecan (heparan sulfate proteoglycan 2))
- Htra2 (HtrA serine peptidase 2)
- Inpp5e (inositol polyphosphate-5-phosphatase E)
- Itgb1 (integrin beta 1 (fibronectin receptor beta))
- Kcnj6 (potassium inwardly-rectifying channel, subfamily J, member 6)
- Kcnt1 (potassium channel, subfamily T, member 1)
- Lama5 (laminin, alpha 5)
- Lbr (lamin B receptor)
- Lepr (leptin receptor)
- Lgi4 (leucine-rich repeat LGI family, member 4)
- Mcoln1 (mucolipin 1)
- Med1 (mediator complex subunit 1)
- Megf8 (multiple EGF-like-domains 8)
- Mfsd8 (major facilitator superfamily domain containing 8)
- Psap (prosaposin)
- Mycbp2 (MYC binding protein 2, E3 ubiquitin protein ligase)
- Nkx2-2 (NK2 homeobox 2)
- Nup133 (nucleoporin 133)
- Otx1 (orthodenticle homeobox 1)
- Pcsk6 (proprotein convertase subtilisin/kexin type 6)
- Per2 (period circadian clock 2)
- Phox2b (paired-like homeobox 2b)
- Pla2g6 (phospholipase A2, group VI)
- Prnp (prion protein)
- Ptch1 (patched 1)
- Ptpn6 (protein tyrosine phosphatase, non-receptor type 6)
- Rab18 (RAB18, member RAS oncogene family)
- Rapgef1 (Rap guanine nucleotide exchange factor (GEF) 1)
- Rbm12 (RNA binding motif protein 12)
- Scarb2 (scavenger receptor class B, member 2)
- Scn1b (sodium channel, voltage-gated, type I, beta)
- Shh (sonic hedgehog signaling molecule)
- Slc12a6 (solute carrier family 12, member 6)
- Slc5a3 (solute carrier family 5 (inositol transporters), member 3)
- Sowahb (sosondowah ankyrin repeat domain family member B)
- Sox10 (SRY (sex determining region Y)-box 10)
- Sox2 (SRY (sex determining region Y)-box 2)
- Stmn1 (stathmin 1)
- THUMPD3-AS1
- Tk2 (thymidine kinase 2, mitochondrial)
- Tlr4 (toll-like receptor 4)
- Tmem184b (transmembrane protein 184b)
- Tmem67 (transmembrane protein 67)
- Tnr (tenascin R)
- Uhrf1 (ubiquitin-like, containing PHD and RING finger domains, 1)
- Vwa1 (von Willebrand factor A domain containing 1)
- Wnt3a (WNT family member 3A)
- Yap1 (yes-associated protein 1)
